Organism: Mus musculus
Source: Gene Ontology annotations
Aspect: biological process
Evidence codes: IMP mutant phenotype

Genes annotated directly (1):
- Atp7a (ATPase, copper transporting, alpha polypeptide): acts upstream of or within, IMP (occurs in cingulate cortex) PMID:1752214

Further genes annotated to more specific terms (2):
Pnmt, Th

GO term: epinephrine metabolic process
The chemical reactions and pathways involving epinephrine, a hormone produced by the medulla of the adrenal glands that increases heart activity, improves the power and prolongs the action of muscles, and increases the rate and depth of breathing. It is synthesized by the methylation of norepinephrine.
Identifier: GO:0042414
Synonyms: adrenaline metabolic process; adrenaline metabolism; epinephrine metabolism
Parent terms: is a catecholamine metabolic process
Child terms with annotated genes: epinephrine biosynthetic process (2)
